FMR1-AS1 (Homo sapiens): relations recorded in curated interaction databases

FMR1-AS1 interacts with ISG15 (BioGRID) [PMID 33024031].